Kinase: PRKY (protein kinase Y-linked (pseudogene))
Species: Homo sapiens
Database: KEA3, HIPPIE library
Content: binding partners from HIPPIE

Interacting proteins (9):
TCP1 CCT3 HSP90AB1 MAPK3 GAPDH BAG2 CCT6A HSP90AA1 MAPK14
